Relations of Homo sapiens INTS15 in curated interaction databases, through Pathway Commons

INTS15 interacts with AK5 (IntAct/BioGRID) [PMID 16169070]; ESR1 (IntAct/BioGRID) [PMID 31527615]; ESR2 (BioGRID) [PMID 29509190]; H1-2 (IntAct/BioGRID) [PMID 30021884]; H1-5 (IntAct/BioGRID) [PMID 30021884]; HDGF (IntAct/BioGRID) [PMID 21907836]; HSPA8 (BioGRID) [PMID 33961781]; INTS1 (BioGRID) [PMID 20133760]; INTS10 (IntAct) [PMID 33548203]; INTS13 (BioGRID) [PMID 26344197]; INTS2 (BioGRID) [PMID 26344197]; INTS3 (BioGRID) [PMID 20133760]; INTS4 (BioGRID) [PMID 26344197]; INTS5 (BioGRID) [PMID 20133760, 26344197]; INTS6 (BioGRID) [PMID 20133760]; INTS7 (BioGRID) [PMID 26344197]; INTS8 (BioGRID) [PMID 26344197]; MKI67 (IntAct/BioGRID) [PMID 26949251]; POLR2B (BioGRID) [PMID 35271311]; POLR2F (BioGRID) [PMID 35271311]; PPP2CA (BioGRID) [PMID 35271311]; PRNP (BioGRID) [PMID 36543142]; SSRP1 (BioGRID) [PMID 35271311]; SUPT5H (BioGRID) [PMID 35271311]; ZBTB18 (HPRD) [PMID 16169070].
INTS15 interacts with ZEB1 (BioGRID) [PMID 34462429].